Gene set: Domain of unknown function DUF3699
Species: Homo sapiens
Database: Enrichr library InterPro Domains 2019
Set type: genes whose proteins contain a domain or belong to a family
Resource: https://www.ebi.ac.uk/interpro/

Genes (9):
GARIN4, GARIN2, GARIN3, GARIN1A, GARIN5B, GARIN5A, TASOR2, GARIN6, GARIN1B
